Organism: Schizosaccharomyces pombe
Source: PomBase single-locus phenotype annotations (part 5 of 7)

Genes whose perturbation gives this phenotype, continued:
- prp45: prp45delta (deletion, microscopy) PMID:20473289; prp45delta (deletion, microscopy) PMID:23697806
- prp5 (Prp19 complex WD repeat protein Prp5): prp5delta (deletion, microscopy) PMID:20473289; prp5delta (deletion, microscopy) PMID:23697806; prp5delta (deletion, cell growth assay) PMID:10409726; 1 more
- prs1: prs1delta (deletion, microscopy) PMID:20473289; prs1delta (deletion, microscopy) PMID:23697806
- prw1: prw1delta (deletion, cell growth assay) PMID:17450151
- psc3: psc3delta (deletion, microscopy) PMID:20473289; psc3delta (deletion, microscopy) PMID:23697806; psc3delta (deletion, cell growth assay) PMID:11069892
- psf1: psf1delta (deletion, microscopy) PMID:20473289; psf1delta (deletion, microscopy) PMID:23697806
- psf2: psf2-209 (amino_acid_mutation, Not assayed or wild type, cell growth assay) PMID:15466421; psf2delta (deletion, microscopy) PMID:20473289; psf2delta (deletion, microscopy) PMID:23697806
- psf3: psf3delta (deletion, microscopy) PMID:20473289; psf3delta (deletion, microscopy) PMID:23697806
- psm1: psm1-L529P (amino_acid_mutation, Not assayed or wild type, cell growth assay) PMID:29735656; psm1delta (deletion, microscopy) PMID:20473289; psm1delta (deletion, microscopy) PMID:23697806; 2 more
- psm3: psm3-S626P (amino_acid_mutation, Not assayed or wild type, cell growth assay) PMID:29735656; psm3-A634E (amino_acid_mutation, Not assayed or wild type, cell growth assay) PMID:29735656; psm3-G646E (amino_acid_mutation, Not assayed or wild type, cell growth assay) PMID:29735656; 10 more
- pss1: pss1delta (deletion, microscopy) PMID:20473289; pss1delta (deletion, microscopy) PMID:23697806
- pst1: pst1delta (deletion, microscopy) PMID:20473289; pst1delta (deletion, microscopy) PMID:23697806; pst1delta (deletion, cell growth assay) PMID:10022921
- pst2: pst2delta (deletion, cell growth assay) PMID:17450151; pst2delta (deletion, cell growth assay) PMID:33511417
- pst3: pst3delta (deletion, microscopy) PMID:20473289; pst3delta (deletion, microscopy) PMID:23697806
- psu1: psu1delta (deletion, microscopy) PMID:20473289; psu1delta (deletion, microscopy) PMID:23697806; psu1delta (deletion, cell growth assay) PMID:10462482
- psy1: psy1delta (deletion, microscopy) PMID:20473289; psy1delta (deletion, microscopy) PMID:23697806; psy1delta (deletion, cell growth assay) PMID:11739793; 1 more
- pta1: pta1delta (deletion, microscopy) PMID:20473289; pta1delta (deletion, microscopy) PMID:23697806
- ptb1: ptb1delta (deletion, microscopy) PMID:20473289; ptb1delta (deletion, microscopy) PMID:23697806
- ptc4: ptc4delta (deletion, cell growth assay) PMID:25639242
- ptk1: ptk1delta (deletion, microscopy) PMID:20473289; ptk1delta (deletion, microscopy) PMID:23697806
- ptr1: ptr1delta (deletion, microscopy) PMID:20473289; ptr1delta (deletion, microscopy) PMID:23697806
- ptr8 (transcription factor TFIIH complex ERCC-3 subunit Ptr8): ptr8delta (deletion, microscopy) PMID:20473289; ptr8delta (deletion, microscopy) PMID:23697806
- pts1: pts1delta (deletion, microscopy) PMID:20473289; pts1delta (deletion, microscopy) PMID:23697806
- puf1: puf1(1-482) (partial_amino_acid_deletion, Overexpression, microscopy) PMID:32071154; puf1+ (wild_type, Overexpression, microscopy) PMID:32071154
- puf2: puf2+ (wild_type, Overexpression, microscopy) PMID:32071154; puf2(1-592) (partial_amino_acid_deletion, Overexpression, Western blot assay) PMID:32071154
- puf3: puf3+ (wild_type, Overexpression, microscopy) PMID:32071154; puf3(376-732) (partial_amino_acid_deletion, Overexpression, microscopy) PMID:32071154
- puf4: puf4+ (wild_type, Overexpression, microscopy) PMID:32071154; puf4(319-681) (partial_amino_acid_deletion, Overexpression, microscopy) PMID:32071154
- pup1: pup1delta (deletion, microscopy) PMID:20473289; pup1delta (deletion, microscopy) PMID:23697806
- pup2: pup2delta (deletion, microscopy) PMID:20473289; pup2delta (deletion, microscopy) PMID:23697806
- pup3: pup3delta (deletion, microscopy) PMID:20473289; pup3delta (deletion, microscopy) PMID:23697806
- pwp1: pwp1delta (deletion, microscopy) PMID:20473289; pwp1delta (deletion, microscopy) PMID:23697806
- pwp2: pwp2delta (deletion, microscopy) PMID:20473289; pwp2delta (deletion, microscopy) PMID:23697806
- pyk1: pyk1delta (deletion, microscopy) PMID:20473289; pyk1delta (deletion, microscopy) PMID:23697806
- pyr1: pyr1delta (deletion, microscopy) PMID:20473289; pyr1delta (deletion, microscopy) PMID:23697806
- qcr1: mas1delta (deletion, microscopy) PMID:20473289; mas1delta (deletion, microscopy) PMID:23697806
- qns1: qns1delta (deletion, microscopy) PMID:20473289; qns1delta (deletion, microscopy) PMID:23697806
- qrs1: qrs1delta (deletion, microscopy) PMID:20473289; qrs1delta (deletion, microscopy) PMID:23697806
- rad15: rad15.P (unknown, cell growth assay) PMID:1319571; rad15delta::LEU2 (disruption, Null, cell growth assay) PMID:1534406; rad15delta (deletion, microscopy) PMID:20473289; 1 more
- rad21: rad21delta (deletion, microscopy) PMID:20473289; rad21delta (deletion, microscopy) PMID:23697806; rad21delta (deletion, cell growth assay) PMID:10440376; 1 more
- rad4: rad4-F303S,E368K (amino_acid_mutation, Not assayed or wild type, cell growth assay) PMID:24663817; rad4-116 (amino_acid_mutation, Not assayed or wild type, cell growth assay) PMID:8343962; cut5-T401 (amino_acid_mutation, Not assayed or wild type, cell growth assay) PMID:8343962; 5 more
- rad60: rad60delta (deletion, microscopy) PMID:20473289; rad60delta (deletion, microscopy) PMID:23697806
- rae1: rae1delta (deletion, microscopy) PMID:20473289; rae1delta (deletion, microscopy) PMID:23697806; rae1delta (deletion, cell growth assay) PMID:7706287
- rar1: rar1delta (deletion, microscopy) PMID:20473289; rar1delta (deletion, microscopy) PMID:23697806
- rbd1: rbd1+ (wild_type, Overexpression, cell growth assay) PMID:21340088
- rbd2 (rhomboid protease Rbd2): rbd2delta (deletion, cell growth assay) PMID:27655872
- rbx1 (SCF ubiquitin ligase complex subunit Rbx1): rbx1delta (deletion, microscopy) PMID:20473289; rbx1delta (deletion, microscopy) PMID:23697806
- rce1: rce1delta (deletion, microscopy) PMID:20473289; rce1delta (deletion, microscopy) PMID:23697806
- rcl1: rcl1delta (deletion, microscopy) PMID:20473289; rcl1delta (deletion, microscopy) PMID:23697806
- rct1 (RRM-containing cyclophilin Rct1): rct1delta (deletion, cell growth assay) PMID:17339332
- red5: red5delta (deletion, microscopy) PMID:20473289; red5delta (deletion, microscopy) PMID:23697806
- rer2: rer2delta (deletion, microscopy) PMID:20473289; rer2delta (deletion, microscopy) PMID:23697806
- res1: res1delta398 (partial_amino_acid_deletion, Overexpression, cell growth assay) PMID:7739540; res1delta448 (partial_amino_acid_deletion, Overexpression, cell growth assay) PMID:7739540; res1delta (deletion, microscopy) PMID:20473289; 2 more
- ret2: ret2delta (deletion, microscopy) PMID:20473289; ret2delta (deletion, microscopy) PMID:23697806
- ret3: ret3delta (deletion, microscopy) PMID:20473289; ret3delta (deletion, microscopy) PMID:23697806
- rfc1: rfc1-43 (amino_acid_insertion, Not assayed or wild type, cell growth assay) PMID:16040599; rfc1deltaC720-934 (partial_amino_acid_deletion, Not assayed or wild type, cell growth assay) PMID:16040599; rfc1delta (deletion, microscopy) PMID:20473289; 2 more
- rfc2: rfc2-K14 (partial_amino_acid_deletion, Overexpression, cell growth assay) PMID:19664060; rfc2-K5 (amino_acid_insertion, Not assayed or wild type, cell growth assay) PMID:19664060; rfc2-K17 (amino_acid_insertion, Not assayed or wild type, cell growth assay) PMID:19664060; 27 more
- rfc3: rfc3delta (deletion, microscopy) PMID:20473289; rfc3delta (deletion, microscopy) PMID:23697806; rfc3delta (deletion, cell growth assay) PMID:10794172; 3 more
- rfc4: rfc4delta (deletion, microscopy) PMID:20473289; rfc4delta (deletion, microscopy) PMID:23697806
- rfc5: rfc5delta (deletion, microscopy) PMID:20473289; rfc5delta (deletion, microscopy) PMID:23697806
- rft1: rft1delta (deletion, microscopy) PMID:20473289; rft1delta (deletion, microscopy) PMID:23697806
- rgf3: rgf3delta (deletion, microscopy) PMID:20473289; rgf3delta (deletion, microscopy) PMID:23697806; rgf3delta (deletion, cell growth assay) PMID:16291723
- rhb1: rhb1-S20N (amino_acid_mutation, Overexpression, cell growth assay) PMID:10835385; rhb1-T38M (amino_acid_mutation, Overexpression, cell growth assay) PMID:10835385; rhb1delta (deletion, microscopy) PMID:20473289; 4 more
- rho1: rho1delta (deletion, microscopy) PMID:20473289; rho1delta (deletion, cell growth assay) PMID:20519959; rho1delta (deletion, cell growth assay) PMID:9491802; 11 more
- rho2: rho2+ (wild_type, Overexpression, cell growth assay) PMID:9405296
- rho3: rho3delta (deletion, cell growth assay) PMID:21652630; rho3delta (deletion, cell growth assay) PMID:24947517
- rhp41: rhp41+ (wild_type, Overexpression, cell growth assay) PMID:21340088
- rib1: rib1delta (deletion, microscopy) PMID:20473289; rib1delta (deletion, microscopy) PMID:23697806
- rib2: rib2delta (deletion, microscopy) PMID:20473289; rib2delta (deletion, microscopy) PMID:23697806
- rib3: rib3delta (deletion, microscopy) PMID:20473289; rib3delta (deletion, microscopy) PMID:23697806
- rib4: rib4delta (deletion, microscopy) PMID:20473289; rib4delta (deletion, microscopy) PMID:23697806
- rib5: rib5delta (deletion, microscopy) PMID:20473289; rib5delta (deletion, microscopy) PMID:23697806
- rib7: rib7delta (deletion, microscopy) PMID:20473289; rib7delta (deletion, microscopy) PMID:23697806
- ric1: vas3-1 (nucleotide_mutation, Not assayed or wild type, microscopy) PMID:20623139
- rim1: rim1delta (deletion, microscopy) PMID:20473289; rim1delta (deletion, microscopy) PMID:23697806; rim1+ (wild_type, Overexpression, cell growth assay) PMID:21340088
- rim2: rim2delta (deletion, microscopy) PMID:20473289; rim2delta (deletion, microscopy) PMID:23697806
- rio1: rio1delta (deletion, microscopy) PMID:20473289; rio1delta (deletion, microscopy) PMID:23697806
- rio2: rio2delta (deletion, microscopy) PMID:20473289; rio2delta (deletion, microscopy) PMID:23697806
- rix1: rix1delta (deletion, microscopy) PMID:20473289; rix1delta (deletion, microscopy) PMID:23697806
- rix7: rix7delta (deletion, microscopy) PMID:20473289; rix7delta (deletion, microscopy) PMID:23697806
- rki1: rki1delta (deletion, microscopy) PMID:20473289; rki1delta (deletion, microscopy) PMID:23697806
- rlc1: rlc1delta (deletion, cell growth assay) PMID:11056543; rlc1-981 (unknown, Not assayed or wild type, cell growth assay) PMID:11069761
- rli1: rli1delta (deletion, microscopy) PMID:20473289; rli1delta (deletion, microscopy) PMID:23697806
- rlp24 (ribosome biogenesis protein rlp24): rlp24delta (deletion, microscopy) PMID:20473289; rlp24delta (deletion, microscopy) PMID:23697806
- rlp7 (ribosome biogenesis protein rlp7): rlp7delta (deletion, microscopy) PMID:20473289; rlp7delta (deletion, microscopy) PMID:23697806
- rmi1: rmi1delta (deletion, microscopy) PMID:20473289; rmi1delta (deletion, microscopy) PMID:23697806
- rml2: rml2delta (deletion, microscopy) PMID:20473289; rml2delta (deletion, microscopy) PMID:23697806
- rmn1: rmn1+ (wild_type, Overexpression, cell growth assay) PMID:22936388
- rmp1: rmp1delta (deletion, microscopy) PMID:20473289
- rna1: rna1delta (deletion, microscopy) PMID:20473289; rna1delta (deletion, microscopy) PMID:23697806; rna1delta (deletion, microscopy) PMID:8374168
- rna14: rna14-A394E (amino_acid_mutation, Not assayed or wild type, cell growth assay) PMID:30076928; rna14delta (deletion, microscopy) PMID:20473289; rna14delta (deletion, microscopy) PMID:23697806
- rna15: rna15delta (deletion, microscopy) PMID:20473289; rna15delta (deletion, microscopy) PMID:23697806
- rna4: rna4delta (deletion, microscopy) PMID:20473289; rna4delta (deletion, microscopy) PMID:23697806
- rng2: rng2-pdeltaGAP-C (partial_amino_acid_deletion, Not assayed or wild type, cell growth assay) PMID:23615450; rng2delta (deletion, microscopy) PMID:20473289; rng2delta (deletion, microscopy) PMID:23697806; 3 more
- rng3: rng3::ura4+ (disruption, Not assayed or wild type, microscopy) PMID:10852821; rng3delta (deletion, microscopy) PMID:20473289; rng3delta (deletion, microscopy) PMID:23697806; 2 more
- rot1: rot1delta (deletion, microscopy) PMID:20473289; rot1delta (deletion, microscopy) PMID:23697806
- rpa12: rpa12delta::ura4+ (disruption, Not assayed or wild type, cell growth assay) PMID:11254133
- rpa2: rpa2-G1143D (amino_acid_mutation, Not assayed or wild type, cell growth assay) PMID:35783577; rpa2+ (wild_type, Overexpression, cell growth assay) PMID:21340088; rpa2delta (deletion, microscopy) PMID:20473289; 1 more
- rpa43: rpa43delta (deletion, microscopy) PMID:20473289; rpa43delta (deletion, microscopy) PMID:23697806; rpa43-ts152 (amino_acid_mutation, Not assayed or wild type, cell growth assay) PMID:12207036; 6 more
- rpa49: rpa49-deltaN177 (partial_amino_acid_deletion, Not assayed or wild type, cell growth assay) PMID:12893961; rpa49-deltaC38 (partial_amino_acid_deletion, Not assayed or wild type, cell growth assay) PMID:12893961; rpa49delta (deletion, microscopy) PMID:20473289; 2 more
- rpb1: rpb1-CTD-T4E(r5-r29) (amino_acid_mutation, Not assayed or wild type, cell growth assay) PMID:30282034; rpb1+ (wild_type, Overexpression, cell growth assay) PMID:21340088; rpb1delta (deletion, microscopy) PMID:20473289; 2 more
- rpb10: rpb10delta (deletion, microscopy) PMID:20473289; rpb10delta (deletion, microscopy) PMID:23697806
- rpb11: rpb11delta (deletion, microscopy) PMID:20473289; rpb11delta (deletion, microscopy) PMID:23697806
- rpb2: rpb2delta (deletion, microscopy) PMID:20473289; rpb2delta (deletion, microscopy) PMID:23697806; rpb2delta (deletion, cell growth assay) PMID:8569679; 7 more
- rpb3: rpb3delta (deletion, microscopy) PMID:20473289; rpb3delta (deletion, microscopy) PMID:23697806
- rpb4: rpb4delta (deletion, microscopy) PMID:20473289; rpb4delta (deletion, microscopy) PMID:23697806; rpb4delta (deletion, cell growth assay) PMID:10523639; 1 more
- rpb5: rpb5delta (deletion, microscopy) PMID:20473289; rpb5delta (deletion, microscopy) PMID:23697806
- rpb6: rpb6-ts158 (amino_acid_mutation, Not assayed or wild type, cell growth assay) PMID:10648612; rpb6-ts127 (amino_acid_mutation, Not assayed or wild type, cell growth assay) PMID:10648612; rpb6(71-142) (partial_amino_acid_deletion, Not assayed or wild type, cell growth assay) PMID:10648612; 7 more
- rpb7: rpb7delta (deletion, microscopy) PMID:20473289; rpb7delta (deletion, microscopy) PMID:23697806; rpb7delta (deletion, cell growth assay) PMID:12907709
- rpb8: rpb8delta (deletion, microscopy) PMID:20473289; rpb8delta (deletion, microscopy) PMID:23697806
- rpc1: rpc1delta (deletion, microscopy) PMID:20473289; rpc1delta (deletion, microscopy) PMID:23697806
- rpc10: rpc10delta (deletion, microscopy) PMID:20473289; rpc10delta (deletion, microscopy) PMID:23697806
- rpc11: rpc11delta (deletion, microscopy) PMID:20473289; rpc11delta (deletion, microscopy) PMID:23697806
- rpc17: rpc17delta (deletion, microscopy) PMID:20473289; rpc17delta (deletion, microscopy) PMID:23697806
- rpc19: rpc19delta (deletion, microscopy) PMID:20473289; rpc19delta (deletion, microscopy) PMID:23697806; rpc19delta (deletion, cell growth assay) PMID:10102372; 1 more
- rpc2 (DNA-directed RNA polymerase III core subunit Rpc2): rpc2delta (deletion, microscopy) PMID:20473289; rpc2delta (deletion, microscopy) PMID:23697806
- rpc25: rpc25delta (deletion, microscopy) PMID:20473289; rpc25delta (deletion, microscopy) PMID:23697806
- rpc31: rpc31delta (deletion, microscopy) PMID:20473289; rpc31delta (deletion, microscopy) PMID:23697806
- rpc34: rpc34delta (deletion, microscopy) PMID:20473289; rpc34delta (deletion, microscopy) PMID:23697806
- rpc37: rpc37delta (deletion, microscopy) PMID:20473289; rpc37delta (deletion, microscopy) PMID:23697806
- rpc40: rpc40delta (deletion, microscopy) PMID:20473289; rpc40delta (deletion, microscopy) PMID:23697806; rpc40delta (deletion, cell growth assay) PMID:10628857
- rpc53: rpc53delta (deletion, microscopy) PMID:20473289; rpc53delta (deletion, microscopy) PMID:23697806
- rpc82: rpc82delta (deletion, microscopy) PMID:20473289; rpc82delta (deletion, microscopy) PMID:23697806
- rpe1: rpe1delta (deletion, microscopy) PMID:20473289; rpe1delta (deletion, microscopy) PMID:23697806
- rpf1: rpf1delta (deletion, microscopy) PMID:20473289; rpf1delta (deletion, microscopy) PMID:23697806
- rpf2: rpf2delta (deletion, microscopy) PMID:20473289; rpf2delta (deletion, microscopy) PMID:23697806
- rpl101: rpl101delta (deletion, microscopy) PMID:20473289; rpl101delta (deletion, microscopy) PMID:23697806
- rpl13: rpl13delta (deletion, microscopy) PMID:20473289; rpl13delta (deletion, microscopy) PMID:23697806
- rpl2302: rpl2302delta (deletion, microscopy) PMID:20473289; rpl2302delta (deletion, microscopy) PMID:23697806
- rpl2501: rpl2501delta (deletion, microscopy) PMID:20473289; rpl2501delta (deletion, microscopy) PMID:23697806
- rpl301: rpl301delta (deletion, microscopy) PMID:20473289; rpl301delta (deletion, microscopy) PMID:23697806
- rpl31: rpl31delta (deletion, microscopy) PMID:20473289; rpl31delta (deletion, microscopy) PMID:23697806
- rpl3401: rpl3401delta (deletion, microscopy) PMID:20473289; rpl3401delta (deletion, microscopy) PMID:23697806
- rpl35: rpl35delta (deletion, microscopy) PMID:20473289; rpl35delta (deletion, microscopy) PMID:23697806
- rpl35A01: rpl35A01delta (deletion, microscopy) PMID:20473289; rpl35A01delta (deletion, microscopy) PMID:23697806
- rpl402: rpl402delta (deletion, microscopy) PMID:20473289; rpl402delta (deletion, microscopy) PMID:23697806
- rpl701 (RNase MRP subunit, ribosomal protein L7-like Rpl701): rpl701delta (deletion, microscopy) PMID:20473289; rpl701delta (deletion, microscopy) PMID:23697806
- rpl8: rpl8delta (deletion, microscopy) PMID:20473289; rpl8delta (deletion, microscopy) PMID:23697806
- rpn11: rpn11delta (deletion, microscopy) PMID:20473289; rpn11delta (deletion, microscopy) PMID:23697806; rpn11delta (deletion, cell growth assay) PMID:7642144; 2 more
- rpn12: rpn12-1 (unknown, Not assayed or wild type, cell growth assay) PMID:12553909; rpn12delta (deletion, microscopy) PMID:20473289; rpn12delta (deletion, microscopy) PMID:23697806; 1 more
- rpn2: rpn2delta (deletion, microscopy) PMID:20473289; rpn2delta (deletion, microscopy) PMID:23697806
- rpn3: rpn3delta (deletion, microscopy) PMID:20473289; rpn3delta (deletion, microscopy) PMID:23697806
- rpn6: rpn6delta (deletion, microscopy) PMID:20473289; rpn6delta (deletion, microscopy) PMID:23697806
- rpn7: rpn7delta (deletion, microscopy) PMID:20473289; rpn7delta (deletion, microscopy) PMID:23697806; rpn7delta (deletion, cell growth assay) PMID:12618370
- rpn8: rpn8delta (deletion, microscopy) PMID:20473289; rpn8delta (deletion, microscopy) PMID:23697806
- rpn9 (19S proteasome regulatory subunit Rpn9): rpn9delta (deletion, microscopy) PMID:20473289; rpn9delta (deletion, microscopy) PMID:23697806
- rpo41: rpo41delta (deletion, microscopy) PMID:20473289; rpo41delta (deletion, microscopy) PMID:23697806; rpo41delta (deletion, cell growth assay) PMID:21357609
- rpp0: rpp0delta (deletion, microscopy) PMID:20473289; rpp0delta (deletion, microscopy) PMID:23697806
- rpp1: rpp1delta (deletion, microscopy) PMID:20473289; rpp1delta (deletion, microscopy) PMID:23697806
- rpp21: rpp21delta (deletion, microscopy) PMID:20473289; rpp21delta (deletion, microscopy) PMID:23697806
- rpp40: rpp40delta (deletion, microscopy) PMID:23697806
- rpr2: rpr2delta (deletion, microscopy) PMID:20473289; rpr2delta (deletion, microscopy) PMID:23697806
- rps13: rps13delta (deletion, microscopy) PMID:20473289; rps13delta (deletion, microscopy) PMID:23697806
- rps1601: rps1601delta (deletion, microscopy) PMID:20473289; rps1601delta (deletion, microscopy) PMID:23697806
- rps2: rps2delta (deletion, microscopy) PMID:20473289; rps2delta (deletion, microscopy) PMID:23697806
- rps20: rps20delta (deletion, microscopy) PMID:20473289; rps20delta (deletion, microscopy) PMID:23697806
- rps21: rps21delta (deletion, microscopy) PMID:20473289; rps21delta (deletion, microscopy) PMID:23697806
- rps3: rps3delta (deletion, microscopy) PMID:20473289; rps3delta (deletion, microscopy) PMID:23697806
- rps7: rps7delta (deletion, microscopy) PMID:20473289; rps7delta (deletion, microscopy) PMID:23697806
- rpt1 (proteasome regulatory subunit Rpt1): rpt1delta (deletion, microscopy) PMID:20473289; rpt1delta (deletion, microscopy) PMID:23697806
- rpt2 (proteasome regulatory particle base subunit RPT2): mts2-1 (unknown, Not assayed or wild type, cell growth assay) PMID:12553909; mts2-1 (unknown, Not assayed or wild type, cell growth assay) PMID:12615927; rpt2delta (deletion, microscopy) PMID:20473289; 1 more
- rpt3: rpt3delta (deletion, microscopy) PMID:20473289; rpt3delta (deletion, microscopy) PMID:23697806
- rpt5: rpt5delta (deletion, microscopy) PMID:20473289; rpt5delta (deletion, microscopy) PMID:23697806
- rpt6 (proteasome regulatory subunit Rpt6): rpt6delta (deletion, microscopy) PMID:20473289
- rrb1: rrb1delta (deletion, microscopy) PMID:20473289; rrb1delta (deletion, microscopy) PMID:23697806
- rrg8: rrg8delta (deletion, microscopy) PMID:20473289; rrg8delta (deletion, microscopy) PMID:23697806
- rrk1: rrk1::ura4+ (disruption, Null, cell growth assay) PMID:3443299
- rrn10: rrn10delta (deletion, microscopy) PMID:20473289; rrn10delta (deletion, microscopy) PMID:23697806
- rrn11: rrn11delta (deletion, microscopy) PMID:20473289; rrn11delta (deletion, microscopy) PMID:23697806
- rrn3: rrn3delta (deletion, microscopy) PMID:20473289; rrn3delta (deletion, microscopy) PMID:23697806
- rrn5: rrn5delta (deletion, microscopy) PMID:20473289; rrn5delta (deletion, microscopy) PMID:23697806
- rrn6: rrn6delta (deletion, microscopy) PMID:20473289; rrn6delta (deletion, microscopy) PMID:23697806
- rrn7: rrn7delta (deletion, microscopy) PMID:20473289; rrn7delta (deletion, microscopy) PMID:23697806
- rrp12 (ribosome biogenesis protein Rrp12): rrp12delta (deletion, microscopy) PMID:20473289; rrp12delta (deletion, microscopy) PMID:23697806
- rrp1402: rrp1402delta (deletion, microscopy) PMID:20473289; rrp1402delta (deletion, microscopy) PMID:23697806
- rrp15: rrp15delta (deletion, microscopy) PMID:20473289; rrp15delta (deletion, microscopy) PMID:23697806
- rrp3: rrp3delta (deletion, microscopy) PMID:20473289; rrp3delta (deletion, microscopy) PMID:23697806
- rrp36: rrp36delta (deletion, microscopy) PMID:20473289; rrp36delta (deletion, microscopy) PMID:23697806
- rrp4: rrp4delta (deletion, microscopy) PMID:20473289; rrp4delta (deletion, microscopy) PMID:23697806
- rrp40 (exosome subunit Rrp40): rrp40delta (deletion, microscopy) PMID:20473289; rrp40delta (deletion, microscopy) PMID:23697806
- rrp41: rrp41delta (deletion, microscopy) PMID:20473289; rrp41delta (deletion, microscopy) PMID:23697806
- rrp42 (exosome subunit Rrp42): rrp42delta (deletion, microscopy) PMID:20473289; rrp42delta (deletion, microscopy) PMID:23697806
- rrp43: rrp43delta (deletion, microscopy) PMID:20473289; rrp43delta (deletion, microscopy) PMID:23697806
- rrp45: rrp45delta (deletion, microscopy) PMID:20473289; rrp45delta (deletion, microscopy) PMID:23697806
- rrp46: rrp46delta (deletion, microscopy) PMID:20473289; rrp46delta (deletion, microscopy) PMID:23697806
- rrp5: rrp5delta (deletion, microscopy) PMID:20473289; rrp5delta (deletion, microscopy) PMID:23697806; rrp5+ (wild_type, Overexpression, cell growth assay) PMID:21340088
- rrp9: rrp9delta (deletion, microscopy) PMID:20473289; rrp9delta (deletion, microscopy) PMID:23697806
- rrs1: rrs1-L51P (nucleotide_mutation, Not assayed or wild type, cell growth assay) PMID:26122634; rrs1-D14/22G (amino_acid_mutation, Not assayed or wild type, cell growth assay) PMID:26122634; rrs1delta (deletion, microscopy) PMID:20473289; 1 more
- rsa4 (ribosome biogenesis protein Rsa4): rsa4delta (deletion, microscopy) PMID:20473289; rsa4delta (deletion, microscopy) PMID:23697806
- rsc7: rsc7delta (deletion, microscopy) PMID:20473289; rsc7delta (deletion, microscopy) PMID:23697806; rsc7delta (deletion, cell growth assay) PMID:18622392
- rsc9: rsc9delta (deletion, microscopy) PMID:20473289; rsc9delta (deletion, microscopy) PMID:23697806; rsc9delta (deletion, cell growth assay) PMID:18622392
- rsd1: rsd1delta (deletion, microscopy) PMID:20473289; rsd1delta (deletion, microscopy) PMID:23697806
- rsm10: rsm10delta (deletion, microscopy) PMID:20473289; rsm10delta (deletion, microscopy) PMID:23697806
- rsm18: rsm18delta (deletion, microscopy) PMID:20473289; rsm18delta (deletion, microscopy) PMID:23697806
- rsm19 (mitochondrial 37S ribosomal protein uS19m): rsm19delta (deletion, microscopy) PMID:20473289; rsm19delta (deletion, microscopy) PMID:23697806
- rsm23 (mitochondrial 37S ribosomal protein mS29): rsm23delta (deletion, microscopy) PMID:20473289; rsm23delta (deletion, microscopy) PMID:23697806
- rsm24: rsm24delta (deletion, microscopy) PMID:20473289; rsm24delta (deletion, microscopy) PMID:23697806
- rsm25: rsm25delta (deletion, microscopy) PMID:20473289; rsm25delta (deletion, microscopy) PMID:23697806
- rsm27: rsm27delta (deletion, microscopy) PMID:20473289; rsm27delta (deletion, microscopy) PMID:23697806
- rsm7: rsm7delta (deletion, microscopy) PMID:20473289; rsm7delta (deletion, microscopy) PMID:23697806
- rst2 (DNA-binding transcription factor, glucose starvation sensing, Rst2): rst2+ (wild_type, Overexpression, cell growth assay) PMID:21340088
- rtc6: rtc6delta (deletion, microscopy) PMID:20473289; rtc6delta (deletion, microscopy) PMID:23697806
- rtp1: rtp1delta (deletion, microscopy) PMID:20473289; rtp1delta (deletion, microscopy) PMID:23697806
- rtr1: rtr1delta (deletion, microscopy) PMID:23697806
- rvb1: rvb1delta (deletion, microscopy) PMID:20473289; rvb1delta (deletion, microscopy) PMID:23697806
- rvb2: rvb2delta (deletion, microscopy) PMID:20473289; rvb2delta (deletion, microscopy) PMID:23697806
- rxt3: rxt3delta (deletion, microscopy) PMID:20473289; rxt3delta (deletion, microscopy) PMID:23697806
- ryh1: hos1-M6 (unknown, Not assayed or wild type, cell growth assay) PMID:9748434; ryh1delta (deletion, cell growth assay) PMID:9748434
- sac11: sac11delta (deletion, microscopy) PMID:20473289; sac11delta (deletion, microscopy) PMID:23697806
- sac3 (nuclear export factor sac3): sac3delta (deletion, microscopy) PMID:20473289; sac3delta (deletion, microscopy) PMID:23697806
- sad1: sad1.2 (amino_acid_mutation, Not assayed or wild type, cell growth assay) PMID:27889481; sad1+ (wild_type, Overexpression, cell growth assay) PMID:7744953; sad1-T3E,S52A (amino_acid_mutation, Not assayed or wild type, cell growth assay) PMID:27889481; 4 more
- saf2: saf2delta (deletion, microscopy) PMID:20473289; saf2delta (deletion, microscopy) PMID:23697806; saf2delta (deletion, cell growth assay) PMID:21386897
- saf3: saf3delta (deletion, microscopy) PMID:20473289; saf3delta (deletion, microscopy) PMID:23697806; saf3delta (deletion, cell growth assay) PMID:21386897
- saf5 (protein saf5): saf5+ (wild_type, Overexpression, cell growth assay) PMID:21340088
- sak1: sak1+ (wild_type, Overexpression, cell growth assay) PMID:21340088; sak1delta (deletion, microscopy) PMID:20473289; sak1delta (deletion, microscopy) PMID:23697806; 1 more
- sal3: sal3+ (wild_type, Overexpression, cell growth assay) PMID:21340088
- sam1: sam1delta (deletion, microscopy) PMID:20473289; sam1delta (deletion, microscopy) PMID:23697806; sam1delta (deletion, cell growth assay) PMID:10620770
- sam50: sam50+ (wild_type, Overexpression, cell growth assay) PMID:21340088; sam50delta (deletion, microscopy) PMID:20473289; sam50delta (deletion, microscopy) PMID:23697806
- sap1: sap1-K132E (amino_acid_mutation, Not assayed or wild type, cell growth assay) PMID:30026545; sap1-E109K (amino_acid_mutation, Not assayed or wild type, cell growth assay) PMID:30026545; sap1delta (deletion, microscopy) PMID:20473289; 5 more
- sap114: sap114delta (deletion, microscopy) PMID:20473289; sap114delta (deletion, microscopy) PMID:23697806
- sap145: sap145delta (deletion, microscopy) PMID:20473289; sap145delta (deletion, microscopy) PMID:23697806
- sap49: sap49delta (deletion, microscopy) PMID:20473289; sap49delta (deletion, microscopy) PMID:23697806

Phenotype: inviable vegetative cell population
A cell population phenotype in which all cells in the population are inviable in the vegetative growth phase of the life cycle.
Identifier: FYPO:0002061
Synonyms: inviable cell population during vegetative growth; lethal in vegetative cell population
Parent terms: is a inviable cell population
